GO term: DNA-templated transcription termination
Species: Mus musculus
Database: Gene Ontology annotations
Description: The completion of transcription: the RNA polymerase pauses, the RNA-DNA hybrid dissociates, followed by the release of the RNA polymerase from its DNA template.
Identifier: GO:0006353
Synonyms: DNA-dependent transcription, termination; DNA-templated transcription, termination; termination of DNA-dependent transcription; termination of transcription, DNA-dependent
Parent terms: is a RNA biosynthetic process; part of DNA-templated transcription
Child terms with annotated genes: termination of RNA polymerase I transcription (4); termination of RNA polymerase II transcription (8); termination of RNA polymerase III transcription (17); termination of mitochondrial transcription (3)
Aspect: biological process
Evidence codes: IEA electronic annotation; ISO sequence orthology; ISS sequence or structural similarity

Genes annotated directly (7):
- Smn1 (survival motor neuron 1): involved in, ISS
- Mterf1a (mitochondrial transcription termination factor 1a): involved in, ISS; ISO
- Setx (senataxin): involved in, ISS; IEA; ISO
- Ttf2 (transcription termination factor, RNA polymerase II): involved in, IEA
- Polr2a (polymerase (RNA) II (DNA directed) polypeptide A): involved in, ISS; ISO
- Prmt5 (protein arginine N-methyltransferase 5): involved in, ISS; ISO
- Mterf1b (mitochondrial transcription termination factor 1b): involved in, ISO

Further genes annotated to more specific terms (28):
- Cavin1 (caveolae associated 1)
- Crcp (calcitonin gene-related peptide-receptor component protein)
- Lipe (lipase E, hormone sensitive type)
- Maz (MYC-associated zinc finger protein (purine-binding transcription factor))
- Mterf2 (mitochondrial transcription termination factor 2)
- Pcf11 (PCF11 cleavage and polyadenylation factor subunit)
- Polr1c (polymerase (RNA) I polypeptide C)
- Polr1d (polymerase (RNA) I polypeptide D)
- Polr1h (RNA polymerase I subunit H)
- Polr2e (polymerase (RNA) II (DNA directed) polypeptide E)
- Polr2f (polymerase (RNA) II (DNA directed) polypeptide F)
- Polr2h (polymerase (RNA) II (DNA directed) polypeptide H)
- Polr2k (polymerase (RNA) II (DNA directed) polypeptide K)
- Polr2l (polymerase (RNA) II (DNA directed) polypeptide L)
- Polr3a (polymerase (RNA) III (DNA directed) polypeptide A)
- Polr3b (polymerase (RNA) III (DNA directed) polypeptide B)
- Polr3c (polymerase (RNA) III (DNA directed) polypeptide C)
- Polr3d (polymerase (RNA) III (DNA directed) polypeptide D)
- Polr3e (polymerase (RNA) III (DNA directed) polypeptide E)
- Polr3f (polymerase (RNA) III (DNA directed) polypeptide F)
- Polr3g (polymerase (RNA) III (DNA directed) polypeptide G)
- Polr3h (polymerase (RNA) III (DNA directed) polypeptide H)
- Polr3k (polymerase (RNA) III (DNA directed) polypeptide K)
- Scaf8 (SR-related CTD-associated factor 8)
- Ssu72 (Ssu72 RNA polymerase II CTD phosphatase homolog (yeast))
- Ttf1 (transcription termination factor, RNA polymerase I)
- Xrn2 (5'-3' exoribonuclease 2)
- Zgrf1 (zinc finger, GRF-type containing 1)
